GOBP_DAMP_CATABOLIC_PROCESS
Homo sapiens, MSigDB 2026.2.Hs, GO biological process

dAMP catabolic process

Exact source: GO:0046059

Members (5):
NT5C1A, XDH, PNP, NT5C, ADA
